GO term: 3'-phospho-5'-adenylyl sulfate transmembrane transport
Species: Sus scrofa
Database: Gene Ontology annotations
Description: The process in which 3'-phospho-5'-adenylyl sulfate is transported across a membrane.
Identifier: GO:1902559
Synonyms: 3'-phosphoadenosine 5'-phosphosulfate transmembrane transport
Parent terms: is a 3'-phosphoadenosine 5'-phosphosulfate transport; is a purine-containing compound transmembrane transport; is a nucleotide transmembrane transport
Aspect: biological process
Evidence codes: IEA electronic annotation

Genes annotated directly (1):
- SLC35B2 (solute carrier family 35 member B2): involved in, IEA
